Organism: Arabidopsis thaliana
Source: Gene Ontology annotations
Aspect: biological process
Evidence codes: IBA biological aspect of ancestor; IDA direct assay; IEA electronic annotation

Genes annotated directly (4):
- AAH (allantoate amidohydrolase): involved in, IBA
- ALN (allantoinase): involved in, IEA
- UAH (ureidoglycolate amidohydrolase): acts upstream of or within, IDA PMID:19935661 | involved in, IEA
- UGLYAH (ureidoglycine aminohydrolase): acts upstream of or within, IDA PMID:19935661 | involved in, IEA

GO term: allantoin catabolic process
The chemical reactions and pathways resulting in the breakdown of allantoin, (2,5-dioxo-4-imidazolidinyl)urea.
Identifier: GO:0000256
Synonyms: allantoin assimilation; allantoin breakdown; allantoin catabolism; allantoin degradation
Parent terms: is a allantoin metabolic process; is a catabolic process
